Organism: Xenopus tropicalis
Source: Gene Ontology annotations
Aspect: biological process
Evidence codes: IBA biological aspect of ancestor; IEA electronic annotation; ISS sequence or structural similarity

Genes annotated directly (2):
- phax (phosphorylated adaptor for RNA export): acts upstream of or within, IEA | involved in, IBA
- ncbp2 (nuclear cap binding protein subunit 2): acts upstream of or within, ISS

GO term: snRNA export from nucleus
The directed movement of snRNA from the nucleus to the cytoplasm.
Identifier: GO:0006408
Synonyms: snRNA export from cell nucleus; snRNA export out of nucleus; snRNA transport from nucleus to cytoplasm; snRNA-nucleus export
Parent terms: is a RNA export from nucleus; is a snRNA transport
